DG(20:5(5Z,8Z,11Z,14Z,17Z)/14:1(9Z)/0:0)
Homo sapiens, Harmonizome dataset HMDB Metabolites of Enzymes

Link: http://www.hmdb.ca/metabolites/HMDB07560
Set type: metabolite
Association: protein-metabolite associations by manual literature curation
Measurement: association by literature curation

Genes (120):
- RASGRP3 (RAS guanyl releasing protein 3)
- RASSF5 (Ras association domain family member 5)
- PLPP3 (phospholipid phosphatase 3)
- PNLIPRP1 (pancreatic lipase related protein 1)
- PNLIP (pancreatic lipase)
- TRPC6 (transient receptor potential cation channel subfamily C member 6)
- PLCD4 (phospholipase C delta 4)
- PRKCB (protein kinase C beta)
- MOGAT1 (monoacylglycerol O-acyltransferase 1)
- DGKZ (diacylglycerol kinase zeta)
- RASGRP2 (RAS guanyl releasing protein 2)
- LIPE (lipase E, hormone sensitive type)
- DGKH (diacylglycerol kinase eta)
- PLEKHM3 (pleckstrin homology domain containing M3)
- TNS2 (tensin 2)
- UNC13B (unc-13 homolog B)
- PLCB4 (phospholipase C beta 4)
- SGMS1 (sphingomyelin synthase 1)
- PLCD3 (phospholipase C delta 3)
- CDS1 (CDP-diacylglycerol synthase 1)
- LIPF (lipase F, gastric type)
- PRKCH (protein kinase C eta)
- PRKCD (protein kinase C delta)
- PITPNM1 (phosphatidylinositol transfer protein membrane associated 1)
- CEL (carboxyl ester lipase)
- PLCG2 (phospholipase C gamma 2)
- PLCZ1 (phospholipase C zeta 1)
- CHN2 (chimerin 2)
- LIPG (lipase G, endothelial type)
- RAF1 (Raf-1 proto-oncogene, serine/threonine kinase)
- ROCK2 (Rho associated coiled-coil containing protein kinase 2)
- MYO9B (myosin IXB)
- PLCD1 (phospholipase C delta 1)
- PNPLA2 (patatin like domain 2, triacylglycerol lipase)
- ARHGEF2 (Rho/Rac guanine nucleotide exchange factor 2)
- PDZD8 (PDZ domain containing 8)
- DGKK (diacylglycerol kinase kappa)
- CDIPT (CDP-diacylglycerol--inositol 3-phosphatidyltransferase)
- PRKCQ (protein kinase C theta)
- PLEKHM1 (pleckstrin homology and RUN domain containing M1)
- PNLIPRP3 (pancreatic lipase related protein 3)
- PLCB1 (phospholipase C beta 1)
- CDC42BPA (CDC42 binding protein kinase alpha)
- PRKD3 (protein kinase D3)
- KSR2 (kinase suppressor of ras 2)
- PLCH1 (phospholipase C eta 1)
- ROCK1 (Rho associated coiled-coil containing protein kinase 1)
- PLCB2 (phospholipase C beta 2)
- STAC3 (SH3 and cysteine rich domain 3)
- DGKD (diacylglycerol kinase delta)
- PNPLA3 (patatin like domain 3, 1-acylglycerol-3-phosphate O-acyltransferase)
- AWAT1 (acyl-CoA wax alcohol acyltransferase 1)
- DGKI (diacylglycerol kinase iota)
- ARHGAP29 (Rho GTPase activating protein 29)
- PRKD1 (protein kinase D1)
- PRKD2 (protein kinase D2)
- VAV2 (vav guanine nucleotide exchange factor 2)
- MOGAT2 (monoacylglycerol O-acyltransferase 2)
- SNTG1 (syntrophin gamma 1)
- UNC13A (unc-13 homolog A)
- RASSF1 (Ras association domain family member 1)
- CHN1 (chimerin 1)
- VAV1 (vav guanine nucleotide exchange factor 1)
- BRAF (B-Raf proto-oncogene, serine/threonine kinase)
- CDC42BPG (CDC42 binding protein kinase gamma)
- PRKCZ (protein kinase C zeta)
- TRPC3 (transient receptor potential cation channel subfamily C member 3)
- PLCE1 (phospholipase C epsilon 1)
- PRKCE (protein kinase C epsilon)
- DGKA (diacylglycerol kinase alpha)
- PRKCA (protein kinase C alpha)
- CDC42BPB (CDC42 binding protein kinase beta)
- CDS2 (CDP-diacylglycerol synthase 2)
- DGKB (diacylglycerol kinase beta)
- DAGLB (diacylglycerol lipase beta)
- DGKG (diacylglycerol kinase gamma)
- LIPC (lipase C, hepatic type)
- GMIP (GEM interacting protein)
- RASGRP4 (RAS guanyl releasing protein 4)
- AWAT2 (acyl-CoA wax alcohol acyltransferase 2)
- AKAP13 (A-kinase anchoring protein 13)
- VAV3 (vav guanine nucleotide exchange factor 3)
- CHPT1 (choline phosphotransferase 1)
- PRKCG (protein kinase C gamma)
- DGAT2L6 (diacylglycerol O-acyltransferase 2 like 6)
- PRKCI (protein kinase C iota)
- PGS1 (phosphatidylglycerophosphate synthase 1)
- RASGRP1 (RAS guanyl releasing protein 1)
- DGKQ (diacylglycerol kinase theta)
- TRPC7 (transient receptor potential cation channel subfamily C member 7)
- AGK (acylglycerol kinase)
- ARAF (A-Raf proto-oncogene, serine/threonine kinase)
- PLPP1 (phospholipid phosphatase 1)
- PCYT1A (phosphate cytidylyltransferase 1A, choline)
- SGMS2 (sphingomyelin synthase 2)
- MOGAT3 (monoacylglycerol O-acyltransferase 3)
- STAC (SH3 and cysteine rich domain)
- PLEKHM1P1 (pleckstrin homology and RUN domain containing M1 pseudogene 1)
- DGKE (diacylglycerol kinase epsilon)
- PLCB3 (phospholipase C beta 3)
- DGAT1 (diacylglycerol O-acyltransferase 1)
- RACGAP1 (Rac GTPase activating protein 1)
- RAPGEF2 (Rap guanine nucleotide exchange factor 2)
- GAL3ST1 (galactose-3-O-sulfotransferase 1)
- MYO9A (myosin IXA)
- CIT (citron rho-interacting serine/threonine kinase)
- DEF8 (differentially expressed in FDCP 8 homolog)
- LPL (lipoprotein lipase)
- DGAT2 (diacylglycerol O-acyltransferase 2)
- PLCH2 (phospholipase C eta 2)
- ARHGAP45 (Rho GTPase activating protein 45)
- STAC2 (SH3 and cysteine rich domain 2)
- PLCG1 (phospholipase C gamma 1)
- PNLIPRP2 (pancreatic lipase related protein 2 (gene/pseudogene))
- PNPLA4 (patatin like domain 4, phospholipase and triacylglycerol lipase)
- KSR1 (kinase suppressor of ras 1)
- ARHGEF28 (Rho guanine nucleotide exchange factor 28)
- PLPP2 (phospholipid phosphatase 2)
- UNC13C (unc-13 homolog C)
- DAGLA (diacylglycerol lipase alpha)
